Organism: Arabidopsis thaliana
Source: Plant Cistrome DAP-seq (O'Malley et al. 2016) (part 1 of 2)
Assay: DAP-seq on native, methylated leaf genomic DNA
Peaks: 16626
Target rule: peak summit from 1,000 bp upstream to 200 bp downstream of the gene start

Genes with a peak near their start (6234):
3BETAHSD/D1, 4CL1, A/N-InvB, AAC1, AACT1, AAE12, AAE16, AAE17, AAP3, AAP7, AARE, AATP1, ABA2, ABA4, ABC1, ABCA11, ABCA12, ABCB11, ABCB12, ABCB15, ABCB19, ABCB27, ABCB28, ABCC11, ABCC12,
ABCC3, ABCC4, ABCC5, ABCD1, ABCG1, ABCG11, ABCG14, ABCG25, ABCG3, ABCG5, ABCG9, ABI1, ABI2, ABI3, ABIL2, ABO5, ACA1, ACA10, ACBP1, ACBP3, ACD2, ACHT5, ACI1, ACL, ACO1,
ACR1, ACR11, ACR12, ACR5, ACR8, ACS10, ACS11, ACS7, ACT12, ACT8, ACT9, ADCL, ADF1, ADF5, ADG1, ADNT1, ADR1, ADR1-L2, ADS1, ADS2, AER, AFB4, AFH1, AFP2, AGAL1,
AGB1, AGC2-1, AGD1, AGD13, AGD2, AGD6, AGD8, AGD9, AGF2, AGG2, AGL13, AGL14, AGL15, AGL18, AGL20, AGL21, AGL23, AGL24, AGL33, AGL34, AGL53, AGL56, AGL6, AGL62, AGL65,
AGL66, AGL71, AGL8, AGL86, AGL90, AGL94, AGL95, AGO10, AGO3, AGO5, AGP12, AGP20, AGP23, AGP24, AGP26, AGP27, AGP31, AGP6, AGP9, AGT3, AHG1, AHL18, AHL22, AHP3, AIF1,
AIG2, AIL7, AILP1, AIM1, AIRP1, AKINBETA1, AL4, AL5, AL7, AlaAT1, ALB3, ALD1, ALDH10A8, ALDH2B4, ALDH3H1, ALE1, ALE2, ALIS1, ALL1, ALMT9, ALN, alpha-ADR, ALPHA-SNAP1, ALPHA-VPE, AMT1;2,
AMY3, ANAC087, ANL2, ANNAT2, ANNAT4, ANNAT7, ANT, ANX2, AO, AOC2, AOS, AOX2, AP2, AP3, AP4.3A, APC2, APC8, APG3, APG7, APK2B, APK3, APO1, APO4, APR2, APRL6,
APS2, APT4, AR401, ARA-2, ARA6, ARAB-1, ARABIDILLO-2, ARAC9, ARASP, ARCK1, AREB3, ARF10, ARF11, ARF17, ARF19, ARF2, ARF3, ARF4, ARF9, ARFB1A, ARGAH1, ARGAH2, ARI15, ARI5, ARIA,
ARK3, ARL, ARL2, ARLA1D, ARO1, ARO4, ARP1, ARP4, ARPC1A, ARR11, ARR15, ARR7, AS1, ASD2, ASE2, ASF1B, ASHH1, ASP1, ASY3, AT-HSFA7B, AT-HSFB2B, AT-P4H-1, AT1G01390, AT1G01500, AT1G01710,
AT1G01830, AT1G01840, AT1G02020, AT1G02070, AT1G02074, AT1G02110, AT1G02260, AT1G02290, AT1G02300, AT1G02320, AT1G02360, AT1G02370, AT1G02391, AT1G02470, AT1G02610, AT1G02660, AT1G02710, AT1G02740, AT1G02890, AT1G03040, AT1G03050, AT1G03220, AT1G03280, AT1G03320, AT1G03457,
AT1G03540, AT1G03620, AT1G03720, AT1G03820, AT1G03920, AT1G04000, AT1G04030, AT1G04171, AT1G04290, AT1G04330, AT1G04340, AT1G04350, AT1G04430, AT1G04570, AT1G04660, AT1G04684, AT1G04880, AT1G04985, AT1G04990, AT1G05060, AT1G05120, AT1G05240, AT1G05310, AT1G05320, AT1G05370,
AT1G05520, AT1G05540, AT1G05577, AT1G05640, AT1G05650, AT1G05670, AT1G05710, AT1G05805, AT1G05910, AT1G05920, AT1G05950, AT1G06020, AT1G06050, AT1G06060, AT1G06137, AT1G06148, AT1G06170, AT1G06210, AT1G06340, AT1G06360, AT1G06440, AT1G06450, AT1G06475, AT1G06690, AT1G06810,
AT1G06840, AT1G06880, AT1G06890, AT1G07120, AT1G07128, AT1G07135, AT1G07160, AT1G07170, AT1G07200, AT1G07210, AT1G07220, AT1G07280, AT1G07300, AT1G07470, AT1G07473, AT1G07476, AT1G07480, AT1G07520, AT1G07650, AT1G07680, AT1G07700, AT1G07710, AT1G07760, AT1G07850, AT1G08050,
AT1G08165, AT1G08315, AT1G08670, AT1G08710, AT1G08890, AT1G09040, AT1G09250, AT1G09320, AT1G09400, AT1G09410, AT1G09460, AT1G09470, AT1G09480, AT1G09510, AT1G09550, AT1G09575, AT1G09580, AT1G09625, AT1G09812, AT1G09880, AT1G09980, AT1G10020, AT1G10095, AT1G10120, AT1G10610,
AT1G10750, AT1G10780, AT1G10790, AT1G11030, AT1G11070, AT1G11090, AT1G11112, AT1G11120, AT1G11160, AT1G11170, AT1G11175, AT1G11185, AT1G11210, AT1G11220, AT1G11362, AT1G11380, AT1G11550, AT1G11730, AT1G11820, AT1G11940, AT1G11960, AT1G11970, AT1G12050, AT1G12070, AT1G12080,
AT1G12120, AT1G12130, AT1G12170, AT1G12180, AT1G12190, AT1G12330, AT1G12380, AT1G12440, AT1G12490, AT1G12760, AT1G12805, AT1G12810, AT1G12930, AT1G13000, AT1G13010, AT1G13195, AT1G13230, AT1G13360, AT1G13380, AT1G13470, AT1G13480, AT1G13485, AT1G13570, AT1G13605, AT1G13607,
AT1G13630, AT1G13635, AT1G13920, AT1G13930, AT1G13940, AT1G14040, AT1G14180, AT1G14340, AT1G14455, AT1G14460, AT1G14470, AT1G14480, AT1G14518, AT1G14580, AT1G14630, AT1G14686, AT1G14688, AT1G14710, AT1G14755, AT1G14820, AT1G14910, AT1G14990, AT1G15060, AT1G15090, AT1G15330,
AT1G15370, AT1G15420, AT1G15430, AT1G15450, AT1G15650, AT1G15670, AT1G15730, AT1G15740, AT1G15757, AT1G15760, AT1G15772, AT1G15850, AT1G15860, AT1G16310, AT1G16430, AT1G16515, AT1G16520, AT1G16630, AT1G16635, AT1G16650, AT1G16680, AT1G16750, AT1G16870, AT1G16940, AT1G17150,
AT1G17340, AT1G17500, AT1G17665, AT1G17830, AT1G17930, AT1G17940, AT1G18070, AT1G18090, AT1G18210, AT1G18290, AT1G18460, AT1G18470, AT1G18610, AT1G18660, AT1G18720, AT1G18745, AT1G18770, AT1G18773, AT1G18810, AT1G18871, AT1G18950, AT1G19000, AT1G19010, AT1G19040, AT1G19160,
AT1G19170, AT1G19320, AT1G19430, AT1G19500, AT1G19530, AT1G19600, AT1G19840, AT1G19880, AT1G19930, AT1G20015, AT1G20135, AT1G20210, AT1G20220, AT1G20360, AT1G20380, AT1G20500, AT1G20530, AT1G20540, AT1G20550, AT1G20640, AT1G20690, AT1G20735, AT1G20750, AT1G20760, AT1G20800,
AT1G20810, AT1G20823, AT1G20910, AT1G20970, AT1G21000, AT1G21090, AT1G21140, AT1G21327, AT1G21350, AT1G21500, AT1G21520, AT1G21530, AT1G21651, AT1G21660, AT1G21670, AT1G21740, AT1G21800, AT1G21810, AT1G21835, AT1G21975, AT1G22010, AT1G22060, AT1G22160, AT1G22180, AT1G22230,
AT1G22330, AT1G22410, AT1G22420, AT1G22440, AT1G22490, AT1G22600, AT1G22700, AT1G22720, AT1G22730, AT1G22980, AT1G23000, AT1G23030, AT1G23050, AT1G23074, AT1G23130, AT1G23149, AT1G23150, AT1G23201, AT1G23270, AT1G23440, AT1G23520, AT1G23530, AT1G23560, AT1G23700, AT1G23940,
AT1G24000, AT1G24030, AT1G24090, AT1G24130, AT1G24200, AT1G24210, AT1G24300, AT1G24330, AT1G24388, AT1G24420, AT1G24650, AT1G25230, AT1G25300, AT1G25320, AT1G25472, AT1G25500, AT1G25530, AT1G25570, AT1G26190, AT1G26450, AT1G26540, AT1G26550, AT1G26558, AT1G26590, AT1G26610,
AT1G26680, AT1G26761, AT1G26790, AT1G26798, AT1G26850, AT1G26921, AT1G26930, AT1G27050, AT1G27135, AT1G27170, AT1G27190, AT1G27200, AT1G27220, AT1G27240, AT1G27250, AT1G27430, AT1G27690, AT1G27752, AT1G27900, AT1G28007, AT1G28030, AT1G28060, AT1G28080, AT1G28090, AT1G28120,
AT1G28190, AT1G28305, AT1G28306, AT1G28395, AT1G28400, AT1G28570, AT1G28630, AT1G28710, AT1G28730, AT1G28740, AT1G28750, AT1G29160, AT1G29290, AT1G29520, AT1G29640, AT1G29660, AT1G29810, AT1G29820, AT1G29850, AT1G29950, AT1G29951, AT1G29952, AT1G29965, AT1G29980, AT1G30016,
AT1G30050, AT1G30070, AT1G30080, AT1G30250, AT1G30282, AT1G30320, AT1G30600, AT1G30660, AT1G30740, AT1G30780, AT1G30930, AT1G30972, AT1G31040, AT1G31250, AT1G31310, AT1G31319, AT1G31430, AT1G31440, AT1G31772, AT1G31875, AT1G31910, AT1G32020, AT1G32030, AT1G32172, AT1G32280,
AT1G32360, AT1G32415, AT1G32460, AT1G32470, AT1G32670, AT1G32860, AT1G32928, AT1G32930, AT1G33050, AT1G33100, AT1G33110, AT1G33170, AT1G33250, AT1G33440, AT1G33475, AT1G33480, AT1G33607, AT1G33680, AT1G33710, AT1G33770, AT1G33790, AT1G33830, AT1G33840, AT1G33900, AT1G33910,
AT1G33950, AT1G34150, AT1G34320, AT1G34419, AT1G34420, AT1G34440, AT1G34575, AT1G34640, AT1G35190, AT1G35350, AT1G35625, AT1G36070, AT1G36100, AT1G36230, AT1G36240, AT1G36350, AT1G36730, AT1G36732, AT1G36920, AT1G36925, AT1G36942, AT1G36980, AT1G42430, AT1G42440, AT1G43000,
AT1G43171, AT1G43624, AT1G43690, AT1G43810, AT1G43910, AT1G44020, AT1G44120, AT1G44160, AT1G44542, AT1G44608, AT1G44674, AT1G44740, AT1G45010, AT1G45150, AT1G45170, AT1G45180, AT1G45332, AT1G45403, AT1G46840, AT1G47317, AT1G47330, AT1G47370, AT1G47395, AT1G47497, AT1G47670,
AT1G47680, AT1G47740, AT1G47765, AT1G47780, AT1G47900, AT1G48040, AT1G48090, AT1G48190, AT1G48195, AT1G48200, AT1G48210, AT1G48220, AT1G48530, AT1G48540, AT1G48590, AT1G48610, AT1G48730, AT1G48745, AT1G48750, AT1G48840, AT1G48900, AT1G48970, AT1G48980, AT1G49050, AT1G49170,
AT1G49200, AT1G49210, AT1G49230, AT1G49310, AT1G49360, AT1G49420, AT1G49470, AT1G49475, AT1G49560, AT1G49580, AT1G49610, AT1G49790, AT1G49990, AT1G50060, AT1G50080, AT1G50100, AT1G50110, AT1G50325, AT1G50570, AT1G50660, AT1G50670, AT1G50691, AT1G50750, AT1G50760, AT1G50830,
AT1G50930, AT1G50980, AT1G51200, AT1G51240, AT1G51300, AT1G51340, AT1G51350, AT1G51355, AT1G51520, AT1G51538, AT1G51570, AT1G51580, AT1G51805, AT1G51970, AT1G52110, AT1G52300, AT1G52320, AT1G52342, AT1G52350, AT1G52360, AT1G52420, AT1G52565, AT1G52695, AT1G52820, AT1G52900,
AT1G53010, AT1G53023, AT1G53030, AT1G53035, AT1G53039, AT1G53060, AT1G53070, AT1G53282, AT1G53285, AT1G53290, AT1G53345, AT1G53430, AT1G53610, AT1G53625, AT1G53660, AT1G53780, AT1G53785, AT1G53980, AT1G54020, AT1G54200, AT1G54240, AT1G54310, AT1G54460, AT1G54775, AT1G54790,
AT1G54820, AT1G54980, AT1G55200, AT1G55210, AT1G55265, AT1G55360, AT1G55475, AT1G55550, AT1G55590, AT1G55615, AT1G55680, AT1G55800, AT1G55840, AT1G55950, AT1G55960, AT1G56210, AT1G56230, AT1G56290, AT1G56385, AT1G56400, AT1G56418, AT1G56553, AT1G56660, AT1G57540, AT1G57610,
AT1G57700, AT1G57775, AT1G58060, AT1G58070, AT1G58110, AT1G58242, AT1G58400, AT1G58590, AT1G59453, AT1G59550, AT1G59630, AT1G59660, AT1G59690, AT1G59710, AT1G60060, AT1G60080, AT1G60160, AT1G60230, AT1G60505, AT1G60610, AT1G60640, AT1G60820, AT1G60890, AT1G60900, AT1G60990,
AT1G61080, AT1G61095, AT1G61105, AT1G61170, AT1G61180, AT1G61230, AT1G61240, AT1G61310, AT1G61320, AT1G61350, AT1G61370, AT1G61550, AT1G61600, AT1G61730, AT1G61750, AT1G61760, AT1G61840, AT1G61890, AT1G61920, AT1G61980, AT1G62030, AT1G62045, AT1G62060, AT1G62070, AT1G62170,
AT1G62181, AT1G62210, AT1G62250, AT1G62270, AT1G62305, AT1G62310, AT1G62320, AT1G62350, AT1G62500, AT1G62660, AT1G62780, AT1G62790, AT1G62870, AT1G62880, AT1G63080, AT1G63220, AT1G63290, AT1G63300, AT1G63410, AT1G63420, AT1G63430, AT1G63470, AT1G63480, AT1G63510, AT1G63520,
AT1G63580, AT1G63720, AT1G63730, AT1G63740, AT1G63810, AT1G63855, AT1G63960, AT1G64050, AT1G64180, AT1G64235, AT1G64290, AT1G64330, AT1G64355, AT1G64470, AT1G64610, AT1G64620, AT1G64625, AT1G64700, AT1G64760, AT1G64830, AT1G64840, AT1G64870, AT1G64920, AT1G65010, AT1G65032,
AT1G65050, AT1G65160, AT1G65220, AT1G65240, AT1G65250, AT1G65342, AT1G65481, AT1G65483, AT1G65690, AT1G65720, AT1G65780, AT1G65810, AT1G65830, AT1G66020, AT1G66173, AT1G66235, AT1G66420, AT1G66450, AT1G66500, AT1G66720, AT1G66760, AT1G66855, AT1G66860, AT1G67050, AT1G67120,
AT1G67190, AT1G67238, AT1G67270, AT1G67310, AT1G67340, AT1G67530, AT1G67580, AT1G67590, AT1G67623, AT1G67640, AT1G67650, AT1G67660, AT1G67720, AT1G67780, AT1G67800, AT1G67880, AT1G68160, AT1G68220, AT1G68238, AT1G68330, AT1G68340, AT1G68350, AT1G68400, AT1G68430, AT1G68470,
AT1G68500, AT1G68568, AT1G68710, AT1G68920, AT1G68970, AT1G68980, AT1G69170, AT1G69190, AT1G69250, AT1G69252, AT1G69290, AT1G69360, AT1G69420, AT1G69572, AT1G69580, AT1G69610, AT1G69790, AT1G69825, AT1G69840, AT1G69860, AT1G69900, AT1G69910, AT1G69990, AT1G70030, AT1G70040,
AT1G70110, AT1G70120, AT1G70130, AT1G70150, AT1G70200, AT1G70250, AT1G70280, AT1G70380, AT1G70390, AT1G70400, AT1G70470, AT1G70480, AT1G70581, AT1G70740, AT1G70780, AT1G70782, AT1G70810, AT1G70960, AT1G70970, AT1G70990, AT1G71020, AT1G71110, AT1G71360, AT1G71420, AT1G71430,
AT1G71680, AT1G71690, AT1G71695, AT1G71700, AT1G71828, AT1G71866, AT1G71870, AT1G71900, AT1G71950, AT1G72010, AT1G72110, AT1G72120, AT1G72140, AT1G72210, AT1G72240, AT1G72416, AT1G72500, AT1G72570, AT1G72580, AT1G72590, AT1G72600, AT1G72720, AT1G72800, AT1G72860, AT1G72890,
AT1G72960, AT1G73066, AT1G73110, AT1G73120, AT1G73130, AT1G73380, AT1G73390, AT1G73430, AT1G73440, AT1G73660, AT1G73760, AT1G73770, AT1G73850, AT1G73900, AT1G74010, AT1G74120, AT1G74150, AT1G74410, AT1G74510, AT1G74545, AT1G74580, AT1G74630, AT1G74680, AT1G74790, AT1G74860,
AT1G75060, AT1G75070, AT1G75230, AT1G75295, AT1G75388, AT1G75400, AT1G75490, AT1G75710, AT1G75760, AT1G75800, AT1G75810, AT1G75890, AT1G75980, AT1G76070, AT1G76110, AT1G76140, AT1G76190, AT1G76250, AT1G76270, AT1G76280, AT1G76360, AT1G76380, AT1G76405, AT1G76440, AT1G76450,
AT1G76590, AT1G76610, AT1G76620, AT1G76660, AT1G76700, AT1G76800, AT1G76880, AT1G76910, AT1G76994, AT1G77020, AT1G77040, AT1G77060, AT1G77145, AT1G77150, AT1G77290, AT1G77310, AT1G77400, AT1G77405, AT1G77460, AT1G77480, AT1G77500, AT1G77580, AT1G77655, AT1G77670, AT1G77680,
AT1G77750, AT1G77830, AT1G77840, AT1G77885, AT1G77890, AT1G77930, AT1G78010, AT1G78110, AT1G78180, AT1G78250, AT1G78265, AT1G78450, AT1G78480, AT1G78500, AT1G78720, AT1G78810, AT1G78820, AT1G78860, AT1G78865, AT1G78880, AT1G78882, AT1G78890, AT1G79020, AT1G79030, AT1G79420,
AT1G79470, AT1G79480, AT1G79520, AT1G79640, AT1G79780, AT1G79970, AT1G79980, AT1G79990, AT1G80000, AT1G80120, AT1G80220, AT1G80245, AT1G80325, AT1G80360, AT1G80450, AT1G80510, AT1G80520, AT1G80630, AT1G80640, AT1G80690, AT1G80700, AT1G80831, AT1G80870, AT1G80930, AT1G80940,
AT1G80970, AT2G01023, AT2G01210, AT2G01275, AT2G01410, AT2G01422, AT2G01460, AT2G01480, AT2G01580, AT2G01630, AT2G01640, AT2G01680, AT2G01710, AT2G01818, AT2G01913, AT2G01970, AT2G01990, AT2G02400, AT2G02520, AT2G02600, AT2G02650, AT2G02870, AT2G02880, AT2G03180, AT2G03250,
AT2G03470, AT2G03500, AT2G03560, AT2G03630, AT2G03740, AT2G03770, AT2G03780, AT2G03810, AT2G03821, AT2G03822, AT2G03931, AT2G03932, AT2G03933, AT2G03936, AT2G03937, AT2G03938, AT2G03955, AT2G04020, AT2G04037, AT2G04050, AT2G04070, AT2G04305, AT2G04675, AT2G04930, AT2G05050,
AT2G05250, AT2G05260, AT2G05270, AT2G05294, AT2G05360, AT2G05420, AT2G05540, AT2G05580, AT2G05645, AT2G05760, AT2G05786, AT2G05790, AT2G05910, AT2G05914, AT2G05920, AT2G06095, AT2G06420, AT2G06562, AT2G07042, AT2G07687, AT2G10020, AT2G10537, AT2G10550, AT2G10965, AT2G10975,
AT2G11462, AT2G11620, AT2G12945, AT2G13295, AT2G13450, AT2G13463, AT2G13630, AT2G13690, AT2G13720, AT2G13840, AT2G13900, AT2G14045, AT2G14060, AT2G14070, AT2G14160, AT2G14206, AT2G14270, AT2G14290, AT2G14440, AT2G14690, AT2G14692, AT2G14835, AT2G14900, AT2G15170, AT2G15240,
AT2G15270, AT2G15320, AT2G15345, AT2G15440, AT2G15590, AT2G15610, AT2G15730, AT2G15830, AT2G15980, AT2G16005, AT2G16018, AT2G16019, AT2G16020, AT2G16200, AT2G16220, AT2G16250, AT2G16340, AT2G16710, AT2G16750, AT2G16880, AT2G16881, AT2G16955, AT2G16980, AT2G17036, AT2G17050,
AT2G17110, AT2G17140, AT2G17300, AT2G17305, AT2G17320, AT2G17540, AT2G17650, AT2G17723, AT2G17760, AT2G17845, AT2G17860, AT2G17880, AT2G17920, AT2G17990, AT2G18070, AT2G18140, AT2G18150, AT2G18162, AT2G18180, AT2G18193, AT2G18240, AT2G18360, AT2G18370, AT2G18530, AT2G18570,
AT2G18590, AT2G18630, AT2G18750, AT2G18770, AT2G18780, AT2G18876, AT2G18910, AT2G18920, AT2G18930, AT2G18938, AT2G19010, AT2G19120, AT2G19130, AT2G19160, AT2G19180, AT2G19210, AT2G19290, AT2G19300, AT2G19360, AT2G19400, AT2G19420, AT2G19440, AT2G19540, AT2G19572, AT2G19582,
AT2G19700, AT2G19710, AT2G19796, AT2G19802, AT2G19850, AT2G19970, AT2G20060, AT2G20100, AT2G20142, AT2G20170, AT2G20320, AT2G20595, AT2G20597, AT2G20620, AT2G20650, AT2G20721, AT2G20722, AT2G20723, AT2G21130, AT2G21188, AT2G21190, AT2G21210, AT2G21640, AT2G21655, AT2G21670,
AT2G21680, AT2G22050, AT2G22070, AT2G22160, AT2G22270, AT2G22345, AT2G22426, AT2G22460, AT2G22482, AT2G22520, AT2G22600, AT2G22660, AT2G22720, AT2G22730, AT2G22760, AT2G22790, AT2G22795, AT2G22930, AT2G22941, AT2G23070, AT2G23142, AT2G23160, AT2G23321, AT2G23360, AT2G23440,
AT2G23520, AT2G23530, AT2G23672, AT2G23680, AT2G23700, AT2G23780, AT2G23790, AT2G24030, AT2G24040, AT2G24060, AT2G24140, AT2G24230, AT2G24280, AT2G24285, AT2G24290, AT2G24330, AT2G24360, AT2G24440, AT2G24545, AT2G24615, AT2G24617, AT2G24696, AT2G24700, AT2G24800, AT2G24810,
AT2G24880, AT2G24945, AT2G24950, AT2G24990, AT2G25070, AT2G25220, AT2G25280, AT2G25312, AT2G25320, AT2G25430, AT2G25460, AT2G25480, AT2G25590, AT2G25605, AT2G25625, AT2G25650, AT2G25670, AT2G25690, AT2G25780, AT2G25790, AT2G25830, AT2G25920, AT2G25970, AT2G26030, AT2G26050,
AT2G26160, AT2G26230, AT2G26267, AT2G26270, AT2G26340, AT2G26380, AT2G26390, AT2G26440, AT2G26600, AT2G26680, AT2G26692, AT2G26720, AT2G26730, AT2G26800, AT2G26860, AT2G26882, AT2G27090, AT2G27130, AT2G27140, AT2G27228, AT2G27280, AT2G27310, AT2G27402, AT2G27500, AT2G27505,
AT2G27650, AT2G27680, AT2G27700, AT2G27710, AT2G27730, AT2G27740, AT2G28085, AT2G28120, AT2G28140, AT2G28150, AT2G28310, AT2G28315, AT2G28320, AT2G28330, AT2G28400, AT2G28401, AT2G28410, AT2G28480, AT2G28510, AT2G28580, AT2G28660, AT2G28710, AT2G28770, AT2G28810, AT2G28870,
AT2G29250, AT2G29800, AT2G29810, AT2G29860, AT2G29910, AT2G29920, AT2G29995, AT2G30020, AT2G30050, AT2G30090, AT2G30115, AT2G30160, AT2G30220, AT2G30310, AT2G30350, AT2G30362, AT2G30450, AT2G30460, AT2G30540, AT2G30620, AT2G30650, AT2G30670, AT2G30690, AT2G30700, AT2G30710,
AT2G30740, AT2G30890, AT2G30940, AT2G30942, AT2G30960, AT2G30984, AT2G31210, AT2G31271, AT2G31390, AT2G31480, AT2G31490, AT2G31540, AT2G31620, AT2G31820, AT2G31920, AT2G31930, AT2G31940, AT2G32000, AT2G32190, AT2G32210, AT2G32240, AT2G32275, AT2G32280, AT2G32295, AT2G32310,
AT2G32315, AT2G32340, AT2G32470, AT2G32487, AT2G32710, AT2G32730, AT2G32785, AT2G32788, AT2G32820, AT2G32850, AT2G32885, AT2G33170, AT2G33200, AT2G33320, AT2G33360, AT2G33400, AT2G33435, AT2G33490, AT2G33509, AT2G33520, AT2G33840, AT2G34000, AT2G34080, AT2G34110, AT2G34123,
AT2G34140, AT2G34150, AT2G34186, AT2G34190, AT2G34200, AT2G34238, AT2G34240, AT2G34290, AT2G34320, AT2G34340, AT2G34380, AT2G34400, AT2G34540, AT2G34585, AT2G34590, AT2G34655, AT2G34670, AT2G34730, AT2G34890, AT2G35155, AT2G35170, AT2G35250, AT2G35260, AT2G35280, AT2G35360,
AT2G35540, AT2G35580, AT2G35585, AT2G35733, AT2G35736, AT2G35820, AT2G35880, AT2G35970, AT2G36290, AT2G36295, AT2G36340, AT2G36355, AT2G36410, AT2G36430, AT2G36520, AT2G36550, AT2G36570, AT2G36632, AT2G36650, AT2G36710, AT2G36916, AT2G36950, AT2G37030, AT2G37100, AT2G37130,
AT2G37200, AT2G37220, AT2G37420, AT2G37435, AT2G37520, AT2G37530, AT2G37540, AT2G37600, AT2G37870, AT2G37880, AT2G37900, AT2G37910, AT2G37975, AT2G38090, AT2G38150, AT2G38240, AT2G38250, AT2G38370, AT2G38410, AT2G38420, AT2G38510, AT2G38610, AT2G38680, AT2G38710, AT2G38830,
AT2G38920, AT2G38970, AT2G38995, AT2G39280, AT2G39300, AT2G39790, AT2G39795, AT2G39851, AT2G39860, AT2G39870, AT2G39950, AT2G39975, AT2G39980, AT2G40081, AT2G40110, AT2G40116, AT2G40120, AT2G40200, AT2G40233, AT2G40240, AT2G40260, AT2G40290, AT2G40360, AT2G40390, AT2G40440,
AT2G40480, AT2G40520, AT2G40560, AT2G40570, AT2G40620, AT2G40630, AT2G40910, AT2G40935, AT2G41060, AT2G41231, AT2G41250, AT2G41330, AT2G41445, AT2G41550, AT2G41620, AT2G41800, AT2G41820, AT2G41835, AT2G41890, AT2G41905, AT2G41910, AT2G41920, AT2G41960, AT2G41980, AT2G42005,
AT2G42030, AT2G42040, AT2G42080, AT2G42100, AT2G42320, AT2G42360, AT2G42480, AT2G42485, AT2G42670, AT2G42970, AT2G42975, AT2G43090, AT2G43120, AT2G43230, AT2G43320, AT2G43340, AT2G43371, AT2G43440, AT2G43795, AT2G43945, AT2G43990, AT2G44000, AT2G44120, AT2G44130, AT2G44210,
AT2G44250, AT2G44280, AT2G44290, AT2G44360, AT2G44430, AT2G44581, AT2G44660, AT2G44670, AT2G44760, AT2G44800, AT2G44930, AT2G45300, AT2G45340, AT2G45360, AT2G45460, AT2G45540, AT2G45590, AT2G45820, AT2G46200, AT2G46380, AT2G46572, AT2G46580, AT2G46600, AT2G46630, AT2G46787,
AT2G46890, AT2G46900, AT2G47020, AT2G47150, AT2G47250, AT2G47280, AT2G47390, AT2G47790, AT2G47960, AT2G48020, AT2G48030, AT2G48075, AT2G48080, AT3G01060, AT3G01270, AT3G01310, AT3G01325, AT3G01350, AT3G01472, AT3G01660, AT3G01690, AT3G01710, AT3G01750, AT3G01810, AT3G01960,
AT3G02070, AT3G02120, AT3G02220, AT3G02290, AT3G02330, AT3G02335, AT3G02340, AT3G02400, AT3G02480, AT3G02490, AT3G02500, AT3G02620, AT3G02700, AT3G02710, AT3G02770, AT3G02880, AT3G02910, AT3G03010, AT3G03020, AT3G03240, AT3G03270, AT3G03350, AT3G03440, AT3G03460, AT3G03510,
AT3G03550, AT3G03700, AT3G03726, AT3G03770, AT3G03790, AT3G03880, AT3G03930, AT3G03940, AT3G04040, AT3G04050, AT3G04470, AT3G04545, AT3G04590, AT3G04600, AT3G04732, AT3G04860, AT3G04960, AT3G05050, AT3G05110, AT3G05220, AT3G05320, AT3G05327, AT3G05500, AT3G05540, AT3G05545,
AT3G05570, AT3G05725, AT3G05910, AT3G05936, AT3G05937, AT3G05940, AT3G05975, AT3G06019, AT3G06090, AT3G06125, AT3G06142, AT3G06150, AT3G06200, AT3G06330, AT3G06340, AT3G06435, AT3G06455, AT3G06545, AT3G06590, AT3G06620, AT3G06770, AT3G06890, AT3G07090, AT3G07115, AT3G07120,
AT3G07210, AT3G07290, AT3G07320, AT3G07500, AT3G07510, AT3G07540, AT3G07568, AT3G07710, AT3G07720, AT3G07760, AT3G07810, AT3G07870, AT3G07890, AT3G07930, AT3G08610, AT3G08620, AT3G08660, AT3G09010, AT3G09040, AT3G09050, AT3G09140, AT3G09160, AT3G09360, AT3G09380, AT3G09440,
AT3G09505, AT3G09570, AT3G09980, AT3G10015, AT3G10040, AT3G10120, AT3G10130, AT3G10185, AT3G10330, AT3G10415, AT3G10526, AT3G10585, AT3G10610, AT3G10760, AT3G10790, AT3G10880, AT3G10915, AT3G10930, AT3G10986, AT3G11210, AT3G11230, AT3G11402, AT3G11490, AT3G11560, AT3G11600,
AT3G11680, AT3G11740, AT3G11760, AT3G11773, AT3G11860, AT3G11880, AT3G11930, AT3G12040, AT3G12180, AT3G12470, AT3G12730, AT3G12760, AT3G12840, AT3G12915, AT3G12950, AT3G13000, AT3G13010, AT3G13061, AT3G13062, AT3G13180, AT3G13190, AT3G13277, AT3G13310, AT3G13480, AT3G13500,
AT3G13594, AT3G13630, AT3G13650, AT3G13660, AT3G13662, AT3G13700, AT3G13740, AT3G13770, AT3G13800, AT3G13880, AT3G13898, AT3G13910, AT3G13930, AT3G13950, AT3G13980, AT3G13990, AT3G14100, AT3G14170, AT3G14172, AT3G14205, AT3G14260, AT3G14360, AT3G14410, AT3G14430, AT3G14431,
AT3G14475, AT3G14480, AT3G14595, AT3G14780, AT3G14840, AT3G14860, AT3G14880, AT3G15260, AT3G15300, AT3G15357, AT3G15380, AT3G15420, AT3G15430, AT3G15530, AT3G15578, AT3G15650, AT3G15690, AT3G15740, AT3G15750, AT3G15800, AT3G15870, AT3G15890, AT3G15980, AT3G16010, AT3G16070,
AT3G16180, AT3G16210, AT3G16220, AT3G16230, AT3G16280, AT3G16330, AT3G16350, AT3G16530, AT3G16560, AT3G16565, AT3G16580, AT3G16660, AT3G16750, AT3G16760, AT3G16800, AT3G16880, AT3G16940, AT3G17080, AT3G17155, AT3G17190, AT3G17261, AT3G17265, AT3G17270, AT3G17340, AT3G17490,
AT3G17500, AT3G17550, AT3G17560, AT3G17580, AT3G17740, AT3G17750, AT3G17800, AT3G17940, AT3G17950, AT3G18020, AT3G18050, AT3G18180, AT3G18450, AT3G18470, AT3G18500, AT3G18640, AT3G18773, AT3G18900, AT3G18930, AT3G18940, AT3G18950, AT3G19030, AT3G19035, AT3G19055, AT3G19070,
AT3G19100, AT3G19330, AT3G19460, AT3G19500, AT3G19540, AT3G19550, AT3G19790, AT3G19800, AT3G20030, AT3G20200, AT3G20260, AT3G20270, AT3G20380, AT3G20490, AT3G20557, AT3G20640, AT3G20730, AT3G20898, AT3G20920, AT3G20930, AT3G21080, AT3G21140, AT3G21215, AT3G21338, AT3G21390,
AT3G21410, AT3G21540, AT3G21610, AT3G21620, AT3G21710, AT3G21810, AT3G21950, AT3G22022, AT3G22070, AT3G22080, AT3G22090, AT3G22100, AT3G22104, AT3G22220, AT3G22260, AT3G22520, AT3G22580, AT3G22600, AT3G22620, AT3G22720, AT3G22723, AT3G22800, AT3G22810, AT3G22870, AT3G22940,
AT3G22968, AT3G22970, AT3G23172, AT3G23190, AT3G23200, AT3G23300, AT3G23310, AT3G23390, AT3G23420, AT3G23870, AT3G23955, AT3G23960, AT3G24110, AT3G24210, AT3G24420, AT3G24518, AT3G24535, AT3G24610, AT3G24700, AT3G25030, AT3G25090, AT3G25120, AT3G25130, AT3G25150, AT3G25190,
AT3G25200, AT3G25233, AT3G25240, AT3G25460, AT3G25470, AT3G25590, AT3G25597, AT3G25610, AT3G25640, AT3G25660, AT3G25670, AT3G25700, AT3G25727, AT3G25750, AT3G25850, AT3G25970, AT3G26020, AT3G26380, AT3G26430, AT3G26460, AT3G26470, AT3G26511, AT3G26560, AT3G26561, AT3G26700,
AT3G26750, AT3G26760, AT3G26820, AT3G26890, AT3G26950, AT3G27027, AT3G27040, AT3G27050, AT3G27090, AT3G27100, AT3G27150, AT3G27230, AT3G27290, AT3G27320, AT3G27330, AT3G27340, AT3G27350, AT3G27390, AT3G27400, AT3G27570, AT3G27590, AT3G27700, AT3G27809, AT3G27835, AT3G28140,
AT3G28155, AT3G28243, AT3G28250, AT3G28280, AT3G28310, AT3G28330, AT3G28450, AT3G28540, AT3G28550, AT3G28580, AT3G28600, AT3G28610, AT3G28620, AT3G28680, AT3G28695, AT3G28700, AT3G28710, AT3G28715, AT3G28760, AT3G28770, AT3G28820, AT3G28925, AT3G29034, AT3G29050, AT3G29075,
AT3G29130, AT3G29255, AT3G29633, AT3G29797, AT3G29830, AT3G30220, AT3G30230, AT3G30235, AT3G30247, AT3G30280, AT3G30345, AT3G30391, AT3G32036, AT3G32040, AT3G32130, AT3G32160, AT3G32180, AT3G32940, AT3G32980, AT3G33187, AT3G41761, AT3G42130, AT3G42155, AT3G42160, AT3G42660,
AT3G42830, AT3G42850, AT3G42940, AT3G43150, AT3G43220, AT3G43402, AT3G43430, AT3G43431, AT3G43490, AT3G43610, AT3G43670, AT3G43750, AT3G43833, AT3G43900, AT3G43960, AT3G44080, AT3G44090, AT3G44150, AT3G44160, AT3G44171, AT3G44220, AT3G44280, AT3G44440, AT3G44690, AT3G44783,
AT3G44800, AT3G44820, AT3G44830, AT3G44955, AT3G44960, AT3G44970, AT3G45090, AT3G45160, AT3G45210, AT3G45230, AT3G45248, AT3G45252, AT3G45275, AT3G45285, AT3G45390, AT3G45400, AT3G45430, AT3G45460, AT3G45555, AT3G45630, AT3G45810, AT3G45990, AT3G46110, AT3G46190, AT3G46240,
AT3G46270, AT3G46300, AT3G46420, AT3G46570, AT3G46690, AT3G46700, AT3G46720, AT3G46730, AT3G46800, AT3G46875, AT3G46880, AT3G46990, AT3G47050, AT3G47120, AT3G47130, AT3G47150, AT3G47200, AT3G47210, AT3G47250, AT3G47400, AT3G47560, AT3G47570, AT3G47800, AT3G48030, AT3G48060,
AT3G48180, AT3G48185, AT3G48208, AT3G48209, AT3G48230, AT3G48420, AT3G48440, AT3G48480, AT3G48550, AT3G48570, AT3G48840, AT3G48980, AT3G49060, AT3G49115, AT3G49140, AT3G49142, AT3G49150, AT3G49210, AT3G49307, AT3G49350, AT3G49450, AT3G49480, AT3G49540, AT3G49650, AT3G49710,
AT3G49800, AT3G49810, AT3G49930, AT3G49950, AT3G50020, AT3G50040, AT3G50120, AT3G50180, AT3G50200, AT3G50350, AT3G50380, AT3G50505, AT3G50650, AT3G50695, AT3G50780, AT3G50800, AT3G50808, AT3G50810, AT3G50840, AT3G50880, AT3G50910, AT3G51057, AT3G51070, AT3G51075, AT3G51130,
AT3G51290, AT3G51320, AT3G51325, AT3G51620, AT3G51632, AT3G51710, AT3G51720, AT3G51750, AT3G51870, AT3G51950, AT3G52240, AT3G52250, AT3G52260, AT3G52285, AT3G52330, AT3G52360, AT3G52480, AT3G52510, AT3G52520, AT3G52580, AT3G52610, AT3G52630, AT3G52740, AT3G52748, AT3G52800,
AT3G52900, AT3G52920, AT3G52990, AT3G53010, AT3G53190, AT3G53560, AT3G53580, AT3G53690, AT3G53820, AT3G53950, AT3G54080, AT3G54120, AT3G54150, AT3G54160, AT3G54270, AT3G54290, AT3G54390, AT3G54410, AT3G54500, AT3G54550, AT3G54570, AT3G54625, AT3G54630, AT3G54680, AT3G54740,
AT3G54760, AT3G54780, AT3G54830, AT3G54925, AT3G55080, AT3G55430, AT3G55650, AT3G55930, AT3G55940, AT3G56230, AT3G56370, AT3G56408, AT3G56410, AT3G56430, AT3G56480, AT3G56510, AT3G56520, AT3G56540, AT3G56570, AT3G56760, AT3G56770, AT3G56780, AT3G56810, AT3G56930, AT3G57072,
AT3G57120, AT3G57157, AT3G57160, AT3G57250, AT3G57310, AT3G57400, AT3G57450, AT3G57460, AT3G57590, AT3G57600, AT3G57700, AT3G57710, AT3G57720, AT3G57930, AT3G57940, AT3G57950, AT3G58290, AT3G58320, AT3G58420, AT3G58630, AT3G58660, AT3G58730, AT3G58760, AT3G58770, AT3G58800,
AT3G58877, AT3G58880, AT3G58890, AT3G59020, AT3G59070, AT3G59080, AT3G59150, AT3G59290, AT3G59320, AT3G59340, AT3G59350, AT3G59370, AT3G59440, AT3G59460, AT3G59540, AT3G59570, AT3G59580, AT3G59590, AT3G59610, AT3G59660, AT3G59670, AT3G59680, AT3G59740, AT3G59750, AT3G59765,
AT3G59926, AT3G60040, AT3G60075, AT3G60080, AT3G60210, AT3G60245, AT3G60310, AT3G60320, AT3G60450, AT3G61310, AT3G61390, AT3G61490, AT3G61610, AT3G61660, AT3G61670, AT3G61690, AT3G61700, AT3G61790, AT3G61820, AT3G61825, AT3G61898, AT3G61900, AT3G61920, AT3G61950, AT3G61960,
AT3G61962, AT3G62010, AT3G62040, AT3G62050, AT3G62070, AT3G62080, AT3G62270, AT3G62380, AT3G62422, AT3G62460, AT3G62530, AT3G62630, AT3G62790, AT3G62870, AT3G62930, AT3G62970, AT3G63003, AT3G63006, AT3G63020, AT3G63050, AT3G63070, AT3G63240, AT3G63270, AT3G63340, AT3G63450,
AT3G66652, AT4G00130, AT4G00160, AT4G00250, AT4G00270, AT4G00305, AT4G00420, AT4G00872, AT4G00880, AT4G00893, AT4G00895, AT4G00910, AT4G00940, AT4G00960, AT4G01020, AT4G01090, AT4G01130, AT4G01455, AT4G01460, AT4G01575, AT4G01580, AT4G01593, AT4G01671, AT4G01860, AT4G01865,
AT4G01895, AT4G01960, AT4G01985, AT4G02005, AT4G02160, AT4G02170, AT4G02180, AT4G02325, AT4G02410, AT4G02425, AT4G02480, AT4G02540, AT4G02610, AT4G02660, AT4G02800, AT4G02860, AT4G02950, AT4G03140, AT4G03230, AT4G03260, AT4G03420, AT4G03450, AT4G03565, AT4G03635, AT4G04180,
AT4G04200, AT4G04315, AT4G04320, AT4G04460, AT4G04630, AT4G04650, AT4G04670, AT4G04750, AT4G04925, AT4G04953, AT4G04960, AT4G04972, AT4G05060, AT4G05170, AT4G05260, AT4G05270, AT4G05497, AT4G05523, AT4G05540, AT4G05620, AT4G06490, AT4G06536, AT4G06688, AT4G07786, AT4G07825,
AT4G07950, AT4G08039, AT4G08170, AT4G08176, AT4G08460, AT4G08530, AT4G08570, AT4G08868, AT4G08869, AT4G08990, AT4G09040, AT4G09070, AT4G09090, AT4G09130, AT4G09160, AT4G09170, AT4G09340, AT4G09360, AT4G09462, AT4G09640, AT4G09660, AT4G09690, AT4G09880, AT4G09950, AT4G09965,
AT4G09970, AT4G10112, AT4G10150, AT4G10260, AT4G10265, AT4G10270, AT4G10360, AT4G10390, AT4G10490, AT4G10507, AT4G10613, AT4G10630, AT4G10650, AT4G10680, AT4G10890, AT4G11120, AT4G11170, AT4G11211, AT4G11320, AT4G11440, AT4G11450, AT4G11560, AT4G11570, AT4G11680, AT4G11690,
AT4G11790, AT4G11910, AT4G11950, AT4G12060, AT4G12100, AT4G12140, AT4G12210, AT4G12240, AT4G12334, AT4G12360, AT4G12405, AT4G12580, AT4G12790, AT4G12820, AT4G12825, AT4G12830, AT4G12890, AT4G12917, AT4G12950, AT4G13030, AT4G13261, AT4G13266, AT4G13450, AT4G13505, AT4G13530,
AT4G13580, AT4G13590, AT4G13600, AT4G13650, AT4G13710, AT4G13720, AT4G13730, AT4G13820, AT4G13918, AT4G13990, AT4G14020, AT4G14090, AT4G14096, AT4G14160, AT4G14200, AT4G14250, AT4G14290, AT4G14300, AT4G14301, AT4G14342, AT4G14380, AT4G14403, AT4G14420, AT4G14740, AT4G14746,
AT4G14820, AT4G14990, AT4G15053, AT4G15061, AT4G15160, AT4G15242, AT4G15270, AT4G15420, AT4G15430, AT4G15640, AT4G15650, AT4G15660, AT4G15670, AT4G15680, AT4G15690, AT4G15700, AT4G15720, AT4G15830, AT4G15840, AT4G15990, AT4G16000, AT4G16024, AT4G16040, AT4G16050, AT4G16080,
AT4G16090, AT4G16100, AT4G16140, AT4G16200, AT4G16447, AT4G16460, AT4G16560, AT4G16580, AT4G16610, AT4G16640, AT4G16695, AT4G16720, AT4G16745, AT4G16750, AT4G16770, AT4G16807, AT4G16850, AT4G17150, AT4G17240, AT4G17245, AT4G17360, AT4G17370, AT4G17505, AT4G17565, AT4G17590

Regulon: OBP3 binding targets
Family: C2C2dof
Product: OBF-binding protein 3
GEO sample: GSM1925195
